Organism: Homo sapiens
Source: ChEA3 tissue library, lung
Content: genes co-expressed with the factor in samples of this tissue

Co-expressed genes (300):
HEATR1, CENPF, ASPM, TASOR2, NUP133, DHX9, GEMIN5, NUP205, LARP4, ANAPC1, URB2, NUP153, DNA2, SRSF1, EXO1, TPR, SMC4, CKAP5, CNOT1, LIN9, DTL, KIF11, TOPBP1, TMPO, RIF1,
DDX21, U2SURP, POLA1, EPRS1, XPO1, TICRR, KIF14, KNL1, RLIM, INTS7, ERCC6L, SELENOI, CENPE, BAZ1B, KIF20B, MSH6, NDC1, HNRNPU, DDX46, SMC2, UTP20, ARHGAP11A, SEPTIN14P12, KIF15, PDCD11,
TTK, CEP55, ECT2, ICE1, FUBP1, HAUS6, BUB1B, KNTC1, TOP2A, UBE3C, DARS2, IARS2, STIL, FANCM, MSH2, HSPA4, SRPK1, INTS2, RANBP2, CAMSAP2, SASS6, DEPDC1, KIF23, RRP1B, ANLN,
DIP2B, NUF2, HLTF, CHD8, TSR1, NUFIP2, TPX2, SF3B3, LPGAT1, IPO7, CSE1L, ZZZ3, NCAPG, ZNF280C, RACGAP1, XPO5, MASTL, CDC25A, RTTN, PLK4, HMMR, IPO9, CDK1, WDHD1, TRIP12,
CDCA2, RBM27, MCM10, KPNA2, HELLS, SUPT16H, TCERG1, OPA1, NUP98, GMPS, JADE3, NUP155, HASPIN, NAA15, TRIM37, NEMP1, XRCC5, FAM169A, POLR1A, SOCS4, NOLC1, ORC1, HSPA9, CAPRIN1, HSPD1,
LMNB1, ADNP2, TGS1, ATAD2, POLR1B, CHML, TFAM, SUZ12, CBX5, PUS7, PTPN11, BLM, NUP160, PDS5A, RABEP1, ENAH, BUB1, RPS6KC1, PARP1, MKI67, RFWD3, SMC6, SPDL1, ATR, NPM1,
RAB3GAP2, DBF4, TMED8, RNF169, CCNA2, KIF4A, SPAG5, IDE, RRM1, NCAPH, RAD54B, KPNA4, DICER1, BDP1, CCT3, FIGNL1, CIP2A, MCM4, G3BP1, POLQ, FANCI, CEP295, GINS1, NUSAP1, SYNCRIP,
PRC1, POLR2B, TXLNG, RBAK, KIF18A, QSER1, NAA25, TOP3A, PRR14L, INCENP, CCT2, MED13, BRIP1, NEIL3, CDK12, NONO, CEBPZ, EZH2, NUCLEOLIN, USP24, EIF4A1, NETO2, LRP6, XPO4, WRN,
RPRD1A, UHRF1, SMC1A, KIAA0753, ATP11C, NCBP1, CENPI, PALS1, PPP6R3, ZWINT, CLTC, MED14, CAD, TWF1, SERBP1, UHMK1, PHKA1, E2F8, PPP1CC, ECPAS, PRPF8, PAICS, STRN, CKAP2L, FH,
BRWD3, NSD1, FBXO5, DNM1L, RBM12B, MED1, NCAPD2, DLGAP5, ESPL1, CHD1, RUMY3, KIF24, SENP1, SPAST, GTF3C4, CEP350, AMER1, CEP97, WDR3, DNMT1, MDN1, CCSAP, SLC16A1, GAS2L3, TOMM70,
ARFGEF2, CS, KIF5B, MTREX, TAF5L, RAD18, TCF20, ZNF146, NSUN2, INTS8, GTF3C3, ZNF678, BRCA2, ALMS1, TIMELESS, KLHL11, NCAPG2, SEPHS1, KIF20A, EFTUD2, NLN, PRPF40A, NAT10, RBM12, TARS1,
SP3, SMC3, BMS1, PPAT, ASXL2, NUP50, DYNC1H1, UGGT1, HUWE1, FAM20B, DHX57, NUP88, CDC7, PANK3, CBX1, DHX15, RALGAPB, KLHL23, DEPDC1B, MAK16, UBR5, MTIF2, MELK, ERBIN, USP1

Transcription factor: AHCTF1 (AT-hook containing transcription factor 1)
